# 3-hydroxyisobutryl-CoA hydrolase deficiency

Organism: Saccharomyces cerevisiae S288C
Source: Alliance of Genome Resources disease annotations
Evidence codes: IEA electronic annotation

An amino acid metabolic disorder characterized by severely delayed psychomotor development, neurodegeneration, increased lactic acid, and brain lesions in the basal ganglia that has material basis in homozygous or compound heterozygous mutation in the HIBCH gene on chromosome 2q32.

Associated genes (1):
- EHD3 (mitochondrial 37S ribosomal protein mS47 EHD3): implicated via orthology, IEA based on HIBCH (Hsa)

Identifier: DOID:0060949
Synonyms: 3-hydroxyisobutyryl-CoA hydrolase deficiency; Beta-Hydroxyisobutyryl CoA Deacylase Deficiency; HIBCHD; HIBCH Deficiency; Methacrylic Acid Toxicity; Methacrylic Aciduria
Parent terms: is a autosomal recessive disease; is a Multiple Abnormalities; is a amino acid metabolic disorder
